NAD transmembrane transporter activity
Gallus gallus, Gene Ontology annotations

Enables the transfer of NAD from one side of a membrane to the other.

Identifier: GO:0051724
Synonyms: NAD (oxidized) transporter activity; NAD (reduced) transporter activity; NAD+ transporter activity; NADH transporter activity; nicotinamide adenine dinucleotide transmembrane transporter activity; oxidized NAD transporter activity
Parent terms: is a adenine nucleotide transmembrane transporter activity
Aspect: molecular function
Evidence codes: IBA biological aspect of ancestor; IEA electronic annotation

Genes annotated directly (3):
- SLC25A17 (solute carrier family 25 member 17): enables, IBA; IEA
- SLC25A47 (solute carrier family 25 member 47): enables, IEA
- SLC25A51 (solute carrier family 25 member 51): enables, IBA
